microRNA set: anterior head development (GO:0097065)
Species: Rattus norvegicus
Database: miEAA, GO Annotations indirect mature

microRNAs (1):
rno-miR-101a-3p
